iModulon: Lactate iModulon
Species: Escherichia coli K-12 MG1655
Database: iModulonDB, dataset modulome
Regulator: ArcA+LldR
Function: Lactate transport and catabolism
Category: Carbon Metabolism
Overlap with the known regulon: precision 100%, recall 100%
Method: independent component analysis of an RNA expression compendium
Expression variance explained: 0.14%

Member genes:
- lldP (b3603): lactate/glycolate:H(+) symporter LldP [Energy production and conversion]
- lldR (b3604): DNA-binding transcriptional dual regulator LldR [Transcription]
- lldD (b3605): L-lactate dehydrogenase [Energy production and conversion]
